Jensen COMPARTMENTS
Organism: Homo sapiens
Source: Enrichr
Each entry lists proteins located in a subcellular compartment.

PRPF39, SNRPD3, SNRNP70, U2AF2, SNRNP35, SNRPC (Commitment complex)
NCAPG, NCAPH, NCAPD2, SMC4, SMC2 (Condensin complex)
ERCC2, GTF2H1, GTF2H2, GTF2H3, GTF2H4, GTF2H2C, GTF2H5 (Core TFIIH complex)
RFC4, RFC5, RFC2, RFC3, DSCC1, CHTF18 (Ctf18 RFC-like complex)
CUL4A, DDB1, CDKN1B, GLMN, ERCC8, DTL, TRPC4AP, RBX1 (Cul4A-RING E3 ubiquitin ligase complex)
CUL5, RNF7, ELOB, RBX1, ASB2 (Cul5-RING ubiquitin ligase complex)
PTPN1, DNAJA1, SPPL2C, HM13, PKD2, SPPL3, GNRH1 (Cytoplasmic side of endoplasmic reticulum membrane)
RAD51C, RAD51B, RAD51D, XRCC3, SFR1, SWI5, XRCC2 (DNA recombinase mediator complex)
PURA, RPA4, RPA2, RPA3, RPA1 (DNA replication factor A complex)
PCNA, RFC4, RFC5, RFC3, RFC1 (DNA replication factor C complex)
IFT20, CDKL5, SLC32A1, IFT52, PTCH1, IFT57, MAPK8IP1 (Dendrite terminus)
FUS, HPCA, ATP1A3, SRGAP2, NRGN, DNM3 (Dendritic spine head)
ACTB, SND1, PIWIL2, PIWIL1, SYBU (Dense body)
VCP, RNF139, SEL1L, HM13, AMFR, SYVN1, SELENOS (Derlin-1 retrotranslocation complex)
DCTN6, ACTR1B, DCTN3, DCTN2, DCTN4, ACTR10, ACTR1A (Dynactin complex)
SGCD, SGCE, SGCB, SGCA, DAG1, SGCZ (Dystroglycan complex)
OS9, SEL1L, AMFR, SYVN1, AUP1, MARCHF6 (ER ubiquitin ligase complex)
RAB32, STX17, RAB38, CANX, ACSL4, TOMM20, ATG14 (ER-mitochondrion membrane contact site)
SNX3, UNC93B1, SYK, SYT11, TLR9, C3W5P5, TLR7 (Early phagosome)
ELP1, ELP2, ELP3, ELP5, ELP6 (Elongator holoenzyme complex)
ELOA3BP, ELOA, ELOB, ELOC, ELOA3P, ELOA3DP (Elongin complex)
SPTLC1, SPTLC2, SPTLC3, ORMDL3, SPTSSA, ORMDL2, SPTSSB (Endoplasmic reticulum palmitoyltransferase complex)
TUBGCP2, TUBGCP6, TUBGCP4, TUBGCP5, MZT1 (Equatorial microtubule organizing center)
EIF3A, EIF3M, EIF3H, EIF3F, EIF3D, EIF3B (Eukaryotic translation initiation factor 3 complex, eIF3m)
EIF4B, EIF4A2, EIF4A1, EIF4EBP3, EIF4H, EIF4E, EIF4G3, EIF4G2 (Eukaryotic translation initiation factor 4F complex)
OVGP1, B4GALT1, PGGHG, SLC11A1, P2RX1, MIGA2, MIGA1, CAMP (External encapsulating structure)
TF, ANXA1, CUBN, PCSK9, PLG, FCN1 (Extrinsic component of external side of plasma membrane)
COQ5, OPA1, NDUFAF5, PAM16, TAMM41, COQ7 (Extrinsic component of mitochondrial inner membrane)
SNX5, USP8, SNX16, ULK1, WDFY3, SNX10, RAB7A (Extrinsic component of vacuolar membrane)
MTPN, ADD1, CAPZA2, CAPZB, CAPZA1, CAPG, CARMIL2, ADD2 (F-actin capping protein complex)
COL16A1, COL14A1, COL9A2, COL9A1, COL9A3 (FACIT collagen trimer)
TBP, CCNA2, DPPA3, SLC2A1, RIF1, CBX1, AKAP8 (Female pronucleus)
UTP15, UTP4, EIF3L, SUMO1, UBTF (Fibrillar center)
FGB, FGG, FGL1, FGL2, SERPINF2, FN1, THBS1 (Fibrinogen complex)
KIRREL2, TRPC6, NPHS1, NPHS2, PODXL, IQGAP1, F11R (Filtration diaphragm)
VPS4A, IST1, VPS4B, CHMP4C, CAPG, OR2A4 (Flemming body)
CDH1, CTNNB1, FLOT2, CTNNA1, FLOT1, SLC6A3, CBL, CORO1C (Flotillin complex)
TAF1C, TAF1A, TAF1B, POLR1G (GO:0000120)
GTF3C2, GTF3C4, GTF3C5, GTF3C6, GTF3C1 (GO:0000127)
LMAN1, FMR1, SCO1, PI4KA, BICD1, TMEM229A, AQP1 (GO:0033646)
